Compound: Levcromakalim
Species: Homo sapiens
Database: DSigDB
Evidence: PubChem bioassay activity

Targets (1):
- PLA2G3 (phospholipase A2 group III)
